Organism: Homo sapiens
Source: singleCellBase
Tissue: Vascularized and functional brain organoid

Markers, PMID 32401820 (1):
RSPO2

Cell type: Choroid plexus cells, Vascularized and functional brain organoid
Papers: Vascularized Human cortical organoids (vOrganoids) model cortical development in vivo
